Organism: Homo sapiens
Source: GenCC gene-disease validity submissions

Genes (1):
- FAM20C (FAM20C golgi associated secretory pathway kinase): moderate (autosomal recessive, Ambry Genetics); strong (autosomal recessive, Genomics England PanelApp); strong (autosomal recessive, Labcorp Genetics (formerly Invitae)) PMID:17924334 PMID:19250384; supportive (autosomal recessive, Orphanet) PMID:25019372; 3 more

Disease: lethal osteosclerotic bone dysplasia
Identifier: MONDO:0009821
